Organism: Danio rerio
Source: FishEnrichr library GO Biological Process 2018
Set type: genes annotated to a Gene Ontology biological process

Genes (34):
- agr1 (anterior gradient 1)
- agr2 (anterior gradient 2)
- ccn1l1 (cellular communication network factor 1, like 1)
- ccn1l2 (cellular communication network factor 1, like 2)
- ccn2a (cellular communication network factor 2a)
- ccn2b (cellular communication network factor 2b)
- ccn4a (cellular communication network factor 4a)
- ccn4b (cellular communication network factor 4b)
- cnot7 (CCR4-NOT transcription complex, subunit 7)
- cxcl12a (C-X-C motif chemokine ligand 12a)
- dnajb6b (DnaJ heat shock protein family (Hsp40) member B6b)
- e2f7 (E2F transcription factor 7)
- ecrg4a (ECRG4 augurin precursor a)
- ecrg4b (ECRG4 augurin precursor b)
- klf4 (KLF transcription factor 4)
- marchf5l (membrane-associated ring finger (C3HC4) 5, like)
- nedd4l (NEDD4 like E3 ubiquitin protein ligase)
- park7 (parkinson protein 7)
- plxna2 (plexin A2)
- plxna3 (plexin A3)
- plxna4 (plexin A4)
- plxnb1a (plexin b1a)
- plxnb1b (plexin b1b)
- plxnb2a.1 (plexin b2a, tandem duplicate 1)
- plxnb2b (plexin b2b)
- plxnb3 (plexin B3)
- plxnc1 (plexin C1)
- sh3bp4a (SH3-domain binding protein 4a)
- si:ch211-106h11
- si:zfos-1192g2
- skila (SKI-like proto-oncogene a)
- skilb (SKI-like proto-oncogene b)
- tdrd9 (tudor domain containing 9)
- tfap2b (transcription factor AP-2 beta)

Gene list: smyd2a
